Organism: Mus musculus
Source: Enrichr library JASPAR PWM Mouse 2025
Set type: genes with a predicted binding motif of a transcription factor near the promoter
Resource: https://jaspar.elixir.no/

Genes (1744):
Dync1i2 CT45A10 DEFB107A Fxyd4 Upk1b Ddx23 TAS2R13 Swi5 Klb Ccl27a Rhebl1 Fam171b Mapk1ip1l Il23r Pate3 Ces1g Sri Or10x1 Trat1 Ndufa7 Gimap4 RSPH3 Slc48a1 Mrpl15 Sos1
Mia3 Cdh10 Cog7 Il10 Aven Qrsl1 SLC22A9 Stc1 Inhca Atp13a4 Or56b2 Hacd2 Dscam Cnot7 Or3a1 Sycp3 Nsdhl Akr1e1 Firrm Ormdl2 Ddi1 Fktn Nr5a2 Or1b1 OR10H2
Or5b12 Elmo2 Anxa3 Gapt Or5as1 Idi2 Rcbtb2 Or9q2 Nol3 Dcx Scfd1 Senp2 Cpap Arhgap36 Parp16 Zkscan8 CES2 Pcdhb15 Liph Dctn2 Or9g4 Ldlr Fuz Bloc1s5 Gpr21
Ankle2 Cnot6l Or8b12 Apex2 SLCO6A1 Inpp5k Chrna5 Snx15 Lpar4 OR8G5 Matcap2 Dna2 Il13ra2 Mlxipl Or2ag2 Eif1ax Kctd5 MBD3L5 Herc4 Slc39a3 Uqcrb Cdon Sash1 ST20-MTHFS Tlr7
Polk Phf10 Cep20 Ttf2 Qrfpr Gstm1 Prps1l1 Cfap210 Myh1 Aadac Tm9sf4 INS St7l Eomes Atg4c Mrpl1 Pcdhga11 Zranb3 Gfra3 Or10g3 Siglecl1 OR7A17 Pot1a Laptm4a Nutm1
CYP4F2 Pcdhga10 Slc38a1 OR10AG1 Atg16l1 Foxq1 Chia1 Ifi211 Or2t1 Ephx4 Nek1 Or10d3 ZNF839 OR2AK2 Plac8 Fbxo34 Cd28 Or8i2 Mtcl3 Cox16 Rbm8a Tmem59 Katna1 Psmc3ip Ly96
Kif4-ps Mff SERPINA3 Zfp217 Manbal Evi2a Tmem106b Mpz Ntn1 Cox7b2 Prune1 Lum Mobp Lin7c Nemf Pnma8a Gabrg1 Tbc1d22b Or10z1 Ccni Lipm Mug2 Naa15 Trim40 Or1n1
Mab21l1 Ift81 Caln1 Spcs3 Or51f1 Cckar SLCO1A2 Adam20 Rbbp9 Lgi3 Sulf1 Zfp2 Mrpl16 Or5m3 Copa Spata7 Skida1 Ccnt1 Zfp652 Mlh3 Or4k2 Cnpy4 TCL1B Fgl1 Aga
Mrpl35 Lipf Asb5 Cacna1d Fdps Ascl3 Or2h1 Or1j4 Gmds TCP10L Aasdh Pcdhb9 Pcdha1 H1f6 Flg Fgfr1 Plxdc2 Il1rl2 Mknk2 Fgf15 RBMY1D Foxc2 Patj Amtn Tada2a Mcts1
Psmb7 Plpp3 Tut7 Or2d3 TRIM6-TRIM34 Tmx2 Ccdc172 Pctp Synpo2 Zfp655 Sass6 Larp4 Vangl2 Or6c75 Gbp2 Rasl11a Cabin1 OR4C16 Zfp276 Vwc2l Defa6 Ddx18 Ktn1 Slc22a14 Pigb
Aurkb Tmigd3 DEFB105B Arrdc3 Pmpcb Itgal Rnft2 Csrnp3 Haus3 Eppin Atp6v1h Cxcl3 Itga10 Ythdc2 Or13a1 Pgbd1 Tpo Slc19a3 Fmr1nb Dck Rtn4ip1 Or10a2 Cerkl Gpcpd1 RNF113A
Rsrp1 Pcdhb7 Kidins220 ZNF213 Foxn2 Or13c3 Haus2 Nt5m Macc1 Arid1b Rnf121 Rbbp5 Vxn Fbxw20 Cntn3 Slc17a6 Gpx1 Supt6 Xirp2 Or8j3 Gpr141 Tesk2 Eid3 Gpx6 OR8U1
Or6c74 Or51e2 Ctso Lmtk2 ISOC2 Mfsd12 Pnkd Iqcb1 Pi15 Tenm4 Lix1 Dppa4 Spata17 Tmem70 Ift74 Etv3 Mrpl4 Nox4 Spag16 Mbl2 OR12D3 OR8G3 Cox17 H2bc4 OR5K4
Rhog Slc14a2 Or11g2 Nkap Tas2r142-ps5 Lrrc18 Actr8 Acadl Ttl ZNF597 Pkd2l2 F8a Gjd4 Ccdc107 Clca1 Add3 Csn1s1 Atp6ap2 Ebpl Dhrs7 Rinl H2bc13 Rbm3 Clptm1 Zfp329
Spink5 Kbtbd7 Glipr1l2 Fbxo38 Ing5 Borcs7 Cfap52 Tmem62 C4bp Tpgs1 DEFB4B Strit1 Pcdha10 Ccdc91 Or6c2 Sh3gl2 Smim11 Mageb6-ps Cngb3 Prdx5 Stx19 ZNF233 Rab6a Hoxd11 OR5K2
Rnf212 Smpx Mei4 OR4C45 Phex Or10g9 Or5k3 Krtap27-1 Aldh3a1 Slitrk1 Rbpjl Or4a15 Hmbs Or6c3 Cyld CLCA4 Gxylt1 ZNF850 Scn2a Myh8 Ash2l Akr1b10 Atp5f1b Ubd ZNF429
Rbm4 Lrrc2 Ppt1 Brd3 Alg9 Or51a7 Onecut3 Otud6b Crispld1 Clec2d Mkrn2 Cwc22 Psmb2 Arhgef33 Mrps6 Zcchc13 Neu3 Rnf43 Mapkap1 Arl9 ZNF77 H3Y2 TRIM22 Or4k5 Clpx
Knl1 Krt28 E2f2 Or2w1 Or2v2 Aadacl2 Pcdhb5 Rlbp1 Gpatch2 Sh2d1b1 Clec16a Tbx19 Ccnc Usp48 Pkig OR7G1 Rab18 Klhl23 Pmp22 Cdkal1 Aff4 Immp2l Ppp1r14b Mindy4b-ps Usp21
Mpc1 Insyn2b Scn10a OR5H15 Klrb1 Vps41 Chic1 Or5b21 Or9q1 Lrrk2 Tyw2 Spata46 Ros1 Zscan12 Havcr1 Rpl29 Cabs1 Or6b3 G2e3 OR1A2 OR5W2 Lcor Snapc5 Fhip2a Usp25
Aspn DEFB118 Oxa1l Fabp4 Styx Tcp1 Lrguk Tlr8 Aadacl4 Or11h4 Slc19a1 Pi4k2b GNG5B OR13C8 Tas2r146-ps1 Mmut Bhmt Cdc25a Pla2g4c Elp2 Rdh16 SMIM10L2B Mrpl9 Dpy30 Lig4
Igsf6 Or1j1 Mageb5 Fam124a Tent5d Krtap15-1 Poln Rgs1 Rwdd3 Mnd1 Dmap1 Mettl8 Pih1d1 Rhbdd1 Zfp474 Pcdhb1 Meiob Scn3a Spam1 Pmepa1 Or5d14 Colec12 Cdc14a Scpppq1 Phyhipl
Epha3 Hook2 Kdm4c Slc4a10 Gp2 Potefam1 Lztfl1 Efcab10 Cetn2 Hoxa3 Ush2a Polr1a Foxn3 Fbxo8 Tmem8b Ugt2a1 Atp6v0a1 Or11h7 Pcp2 Pmch DEFB110 Il18rap Washc3 OR7G2 Spmip1
Melk Siah3 Tmem45a Mrps33 Rergl OR2A2 Nhlh2 Nup43 Zfhx4 Med27 Gucy2c Ugt2a2 Rabepk SPIN2B Gpr18 Msx2 Acsm4 Cldn20 Ogg1 Syt4 Trim67 Art4 Rnasel Or2w3 Rab39b
Glipr1l1 Phkg2 Cdk14 Crisp1 Hbs1l Or5m9 OR4F29 Polr2m Sall4 Ncam1 Hs3st5 Med24 Serpinc1 Ska1 Sfi1 Sft2d1 Tefm Or14j1 Pfkfb1 Mbnl1 Sel1l2 Arf4 Phox2b Mphosph8 Parp4
Med19 Dusp22 Ndufs8 OR7E24 Evi5 L3mbtl1 Abcc2 Obp2b Rnf141 Nif3l1 Abhd13 Glmn Pole2 Phospho2 Pkhd1l1 Pla2g12a Sp8 OR4X2 Hdac4 Lhfpl7 Zfp212 Gtpbp10 MS4A6A Itm2c Lmbrd2
Tnmd Cables1 Septin11 Zfp207 Best3 Fancl Or51f2 Hnrnpc Ms4a1 Tbc1d23 Ifna7 Pskh1 Slc26a7 Cenpw Fabp1 Serpinb12 Strc H2ac21 Sec23ip F9 Nlrp5 Or5d18 Frmpd4 Snrnp27 Asl
Or2k2 Osgepl1 Trim69 Atoh7 Ece2 Gabrr3 Catsperh Cep44 Dnajc10 Bahcc1 Cxcl10 Or4d10 Gapdh Or52e5 Rmdn2 DEFB113 Bola1 Poglut2 Drgx Klkb1 Dand5 Gzmb Peli1 Itgbl1 Prpf40b
Nbdy Kit ACSM2B Hdhd2 Lpin2 Gcc2 Or52n5 Lrrtm3 Or2l13 Stap1 Dnaja1 Ing1 Tfap2b Adgrg4 Bop1 Casp1 Dzank1 Tmem74 Pdss1 Wscd1 Pcdh20 Derl1 Hagh Pkn1 VN1R4
Cxxc4 Cox11 Psmg4 Tlr3 OR5P3 Ercc5 Zfand6 Serpinb6a Mplkip Flrt2 Hinfp Taf7 Dcbld2 Atoh1 CCL23 Clint1 Adam21 Ssbp3 Rnf111 Rpl36al Eif4e Brcc3 Cxcl17 Ccr5 Pank4
Myef2 Agap2 Tmem35b Trp53rkb Bpifa1 Bcl2l2 Dsg4 Lce1m Neurod1 TAAR8 Or4s2 KRTAP4-3 Lmod2 Slc10a2 Sec16b Serinc3 OR9G9 Dsg3 Gal3st3 Pop5 Pxt1 Bri3bp Tnfsf4 Csmd3 Rb1cc1
Sppl2a Pcdhb4 Col11a2 Lyrm2 Selenot Rlig1 Rab33b Pth2r Cd200r1 Spryd7 Zfp536 Mettl9 Tktl1 Serpinb9 Tmem33 Lclat1 Fpr2 Focad Or6c6 Ttyh2 OR2AJ1 Sema3a Sgk1 Tmco2 Alpk3
Gemin2 Gdpd4 Map4k5 Ttc23 Klhl14 Srl Pcca Lrrc63 Ogfrl1 Aopep Dars2 Abhd18 Gsdmc Tinagl1 Msr1 Dclk2 Pik3c2g Fgfrl1 Ankrd37 Mrps35 Ttc34 Dnai3 Fam53c Arl13a Fgb
Lman1 Trappc5 Gstz1 Tmem63c Psme1 Or10w1 Tlr1 Pnpt1 Ccdc89 Tmem167 Tafa2 Gpr52 Tbca Lnx1 ZNF780A Pcdha8 Nek4 Or6n2 Upf3b Nfib Ubxn11 Or4c15 H4C15 Nufip2 Tbc1d31
Pik3r4 Cpb1 Or56a3 Mmrn1 Rgs20 Eif4enif1 Setx Rmp64 Tmem207 Or2a12 Pcdha4 Sacs Rpl23a Or6b1 Lrig3 Dipk1c Acyp2 Zc3h8 Ibsp Abcb5 Gltpd2 Tmem260 Pcdh12 Cxcr5 Fmo1
Ttr Dnajc2 Dguok Or51i1 KRTAP13-3 Fabp2 Maml2 Sucnr1 Kdm5d Thoc1 GPR75-ASB3 OR10K1 HLA-DMB Pdhx RHOXF1 Uqcrc2 Lrtm3 Prl Tmeff2 Mars2 Vwa8 Myct1 Lrrc39 Mfsd8 OR7G3
Zwilch Capza1 Or2y1 Crisp3 Hormad2 Mcur1 Crisp2 Fhit Cby2 Anxa10 Cnnm1 Serpinb2 Or52n2 Metap1 Cd36 Pate4 OR5P2 Tecta Chd4 Stk31 Or4n5 KRTAP10-11 OR2A1 Slc35f6 Dad1
Magea10 OR2T7 Elavl4 Ccl2 Clcc1 Apbb1ip NUTM2F Exd2 Riok3 SERPINB3 Agtrap Riok2 Tsg101 Stxbp4 Sncaip Svip Ypel5 Or13j1 Lrrc10 Cstf2t H2al3 Ndufaf6 Tmx1 Glipr1 Gatc
Colec10 Fbxw2 Btbd16 Mrps31 S100g Smarcad1 Stag2 Rad21l SERPINA1 Or8d1 OR51C1 Rpl22l1 Larp7 LPA UGT1A3 OR10H3 Slc6a2 Acmsd Mtmr6 Tm4sf4 Slc7a13 Psmc2 Fam111a Hikeshi Asb4
Chordc1 Tfdp2 Or4p4 Tfpi2 F8 Plxna2 Tex13d Hyal4 Mindy1 Tmem225 Btla Ddb1 Hao1 Vps72 Mpp4 Cspg5 Ifnk Or4f17 Klhl8 Timm9 PWWP4 Qpct Pgap1 VN1R5 Gpr75
Klhl32 Taf5 Slc16a4 Nlrp4e Pigk Lbx1 Pcdhb3 Retnlb LOC107987479 Atp11b Sepsecs Ear3 Pld3 Or9a2 Or52n4 Mgst3 C1ql2 Ppp1r1c Adipoq Llgl1 Or6k3 Pstpip2 Brs3 Jmjd1c Zscan26
Or51g1 Rbfox1 Dsg1a Tk2 Palld Ttll9 Or4a47 Armcx1 Trim29 Pcdhga3 Kng1 Izumo1 Dlgap1 OR4A16 Fam50b Ggact Nlrp14 Kti12 Vegfd Ypel1 Cd300lg Fstl5 Csta1 Prtg Mettl18
LOC112694756 Polr1b Gprc6a Pcdhb6 Ppp4r1 Med7 Iqcg Or8k3 Nmt1 Spry1 Dhx32 Ace2 Hipk4 Idi1 Cldn10 Cd40lg Gramd1c Agbl3 OR5T3 Cul2 Lurap1l Fpr1 Plscr1 Ints6l Aldh9a1
Il17d Ptch2 Or5al1 Or4f6 Epb41l5 Phf11 Rpl28 Ifnb1 Triml2 Cox7a2l Azin2 Med30 Wdr36 Gpr22 Il36rn Drd3 Syf2 Spink6 GOLGA8G Or9k2 Slc22a16 Enpp5 Or6c1 Fezf2 OR14A2
Alyref Hnmt Barhl1 Tek Pcdha3 Ipo7 Scp2d1 P2ry14 Mrpl41 Tex47 Il22 Sec31a Ccn6 Dnah5 Or9i1 Mrpl24 REG1A Taf1b Prss2 Spcs2 Xrn1 Rbm22 Rpp38 ZNF724 OR2AP1
Mmp27 Bmp5 Taf9b H2bc26 Tpst1 Or5i1 Lsm10 Adcyap1 Suclg1 Ell2 Ddi2 Adora3 Sucla2 Oprm1 Pcdhga8 Habp4 Trpc5os Faim Tamm41 Or8b8 Aida Uchl3 Kif3b Trappc6b Krtap3-3
SLFN12L Nup160 Mmp3 Adam28 Fetub Pcdhga5 OR5T2 Dclre1b Cacna1e Dcun1d1 Acod1 Trappc3l Ppm1k Psmc1 Myrfl Eme1 KHDC1L Zfp280d Dhrs7c Nav2 OR14C36 Pum3 Or8b3 Or52e2 Tdo2
Lpar6 Kat2b Hdgf Gja5 Sytl5 Chrna6 Sec62 H2ab2 Gbp6 Txnl4a Ndst4 Lrrc3b Gmnc Gje1 Miox Eif4a2 Mynn Znhit6 Glmp Fundc2 Ubxn4 Pcdha9 Pik3cg Nedd9 Kcnk10
Rgs18 Vps13b Ttll1 Or10c1 Or4l1 Il5ra Kpna6 Ccnb3 Cnga1 Taf6 Intu Lmo3 Zcwpw2 H3-4 Galnt5 Chga Phlpp2 Pcdha5 Nipsnap3a Agtr1a Dhrs9 Mstn Nuf2 Cnot10 Or5d16
Enkur Tshb Npr2 Sult2a1 Heatr1 Mmp13 Abcb7 Kdg4 Tmem217b Rnf7 M6pr Il21 Gmpr2 Vegfa Pcdhga9 Pcnp Pcdhga7 Anxa7 Il7r METTL2B Tomm22 Trmt10c Gramd2b Hcfc1r1 Plet1
Blzf1 Copb1 Zc3h12b Spock3 Shld2 Nphp1 Ccdc201 Polr3c Or13g1 Cpsf7 Cstpp1 Prss56 Fam110a Or51e1 Prrx1 Or10q1 Prkcsh Mpg CYP2A7 Medag Rad51b Dtx2 Stx8 Mapk14 Cd247
Ccdc90b Clrn3 Dmd Or6c65 Trim26 Olfm4 Chd9 Or4f15 Ndufa5 Top3b Trim31 Snrpb2 Smim18 Yipf4 Snrpd2 CYP2J2 Sdf2 Ascl4 Sh3d19 Plppr2 PRR23B Ppp1r15b Ctla4 Olr1 CLDN34
ZNF34 Nalcn C1galt1c1 Malrd1 Ntng2 Grem2 Ogn Gpm6a Secisbp2l OR5AC2 Rps28 Trim44 Rnf133 P2ry12 Krt20 Commd5 Scg2 Vldlr Jagn1 Isca1 Clrn1 Abtb3 Lrrc19 Zfp711 Poc1a
Angel2 Enam TAS2R7 Ddx56 Nlrp9b Mbd1 Pcm1 Or4k1 Krt27 Tlr6 Bcl11b SLC60A2 OR10G2 Aard Irf5 Micu3 Or10a3 Ahcyl2 Tpm3 Mettl21c OR5M1 Akap17a Mageb16 Tgds Npvf Clvs1
Yipf6 Aptx Pfkm Rcor1 Epgn Msantd5 Or2f2 Pls1 Nanos1 Gm527 Fgf10 Gins3 Calb1 Ndufaf1 Or4e1 Mtfr2 Adck1 Trim24 Msrb2 Foxk2 Alkal1 XNDC1N Tbpl2 Fign SPATA31F1
Dennd4c Proc Tes Mat2b Slc25a15 Pianp Or10ad1 Sgcg Nat8 OR4C6 Or8a1 Lipt2 Rnaseh2b Dspp Hexim2 Or4c12 Clta Sirpb1a Sfmbt2 Per1 Gc Angptl3 DEFB116 Spring1 Lrrc66
Agbl4 Sult6b1 Smim17 Klhdc1 KIAA0586 Slc30a9 Cpne2 C1qtnf7 Or6k2 Acot1 Spink8 Arl13b Bclaf3 Med28 Trim5 HLA-DOB Or5ap2 Klrc1 Ap4s1 Zfp146 Tectb C1s1 Anp32b Clec12a SLCO1B1
Serpini2 Ptprr Cenpl FAM90A19 Cylc1 Adar Apobec2 Gtpbp1 Or2a14 Exo1 Aars2 Tpp2 Bcas2 Or10s1 Cox5b Acaca Prkab1 Gnat3 CLEC4C Poc5 Trem1 Nudt1 GTF2H2C Entpd4 Asdurf
CCL21 Nme7 Eif3m Slco4a1 Omd Cep43 Itih2 Ccdc141 Ankrd40 Slc51b Or5d3 Il11ra1 Fdft1 Ms4a5 Fuca1 Tfeb Or56a4 Cmtr2 Dnajc25 Fbln7 Eml6 Or6f1 Prrg4 Hey1 Mterf2
Fbxo46 Kcnh8 Pcdhgb1 Or4c11 Dgat2l6 Gria2 OR9H1 Nedd8 Hoxa5 Ect2l Prr11 Rpap2 Ogt Tmem35a Lipi Reep2 Ugt1a7c Hsd3b1 Pmel Zkscan1 Hc Zranb1 ZNF25 OR5B2 Pno1
Or5an1 SSX4B Tmem232 Rplp1 Gbp5 Rgs21 Dcaf17 Timm10 OR5L1 OR2L8 Igip Or8d2 PRAMEF7 Ms4a7 Krt222 Crcp Sdr9c7 TAS2R4 Fgf7 Astl OR2T5 Or6c70 KRTAP4-12 Smim13 Ctnnb1
Tbc1d1 KRTAP4-5 Bacc1 Or4k15 Wdr20 Chd7 Rnaseh1 Cmc4 Mepe Hspa9 Zcchc12 Med18 Alas2 Itga4 Cp KRTAP5-11 Ceacam18 Catspere1 Eef2k Vpreb1a Dmgdh Trip13 Serpinb7 Or4d5 Cdh12
Aicda Cwf19l2 Tomm20l Kcnab1 Ccr3 Spmip11 Or5m11 Dcp1b Eif2ak1 Lama2 Med6 Cdh19 Prmt2 Armc3 Dcakd Sec23a Sult1e1 Cep70 Sgpp2 Slc28a1 Klhl24 SPINK9 Kcns1 Ctxn2 Cask
Abca7 Zmat2 Rnf14 Mad1l1 Calm1 Klhl5 Cd300lf Or2t35 Mtfmt Or52r1 Fyttd1 Arap2 H2ap FAM9B Pikfyve Dcn Or51b6 Aunip Psma6 Idh1 Map6 Opalin Epc1 Pdcl3 Prepl
Irak1bp1 Mrgprx1 Efcab5 Tceal6 Tmem213 Mogat1 Depdc1b Or2a25 Mtdh Tchhl1 Rpap1 Or8u3 Xcl1 Prodh2 Slc5a3 Slc24a4 Il1a OR1I1 Ifne Spart Spop Chaf1a Dgkb Bcl2a1a CNTNAP3C
Mzb1 Pom121l12 Bche Surf6 Soat1 Lsm14a Bicdl2 Cep128 Kitl Zscan5b Bcl2l15 Prr32 Zdhhc18 Mmp12 REG1B Gm14569 Ufc1 Col17a1 Mrpl45 Snx4 Ska2 Fabp9 Lrpap1 Nup210l Serpina7
Morc3 Samd3 OR8H3 Aqp4 Acbd7 Mgam2-ps Septin14 Adprhl1 Neb Xrra1 Or5b3 Hoxb4 Haus5 Kcnj13 Mtpap Tspyl4 Fsd2 Opn5 Lrrc9 Cops3 Nxt2 F13b Nsun3 Il1rapl1 L3mbtl4
Serpinb10 Tfec Trmt2b Fmo4 CYP3A5 Sltm Lyg1 Lrriq1 Tal2 Bex4 Ptprq ZNF845 Hoxb7 Atp6v0d2 Mc2r Or52w1 KIAA0408 Dmtf1 TAS2R10 Rragb Trmt13 Tcerg1 Iqcj Nat10 Apold1
Nms Dpep2 Rbmxl1 DNAH7 Kmt5c Pzp2 Ap4b1 Adh7 Cyb5b Fam237a Evi2b Ermn Mtmr2 Ptprd KRTAP13-2 Mysm1 Or4b1 Jarid2 Clk4 Cpxcr1 Nwd2 Urb1 Endog Hook3 Bbs4
Zfp775 Polr1e Smpdl3a Serpina1f TAS2R14 OR2T8 Gypc Smim40 OR8K5 Atp5po Trim43b LY6S Dtd1 Clec1b Or51q1 Dthd1 Rimkla OR4C46 Plcl1 Aspa Rnf32 OR7D4 Socs6 Cort Irag2
Ptar1 OR5F1 Fshb Tgfbr1 Setd1b Supt4a Fcer2a Aldh4a1 Or1s2 Ankrd22 Samsn1 Or10g6 Ppp2r3c Adgrf4 Ak9 C8b Or6c76

Set: DLX4
